microRNA set: Chromosome 7
Species: Gallus gallus
Database: miEAA, miRBase Chromosomes precursor

microRNAs (23):
- gga-mir-1553
- gga-mir-1591
- gga-mir-10b
- gga-mir-1845
- gga-mir-26a-2
- gga-mir-1c
- gga-mir-1694
- gga-mir-1788
- gga-mir-1599
- gga-mir-1659
- gga-mir-1582
- gga-mir-3530
- gga-mir-6546
- gga-mir-128-1
- gga-mir-7473
- gga-mir-1733
- gga-mir-6624
- gga-mir-6691-1
- gga-mir-7474
- gga-mir-375
- gga-mir-1559
- gga-mir-1713
- gga-mir-1812
